Organism: Homo sapiens
Source: Enrichr library DisGeNET
Set type: genes associated with a disease
Resource: https://www.disgenet.org

Genes (11):
RMDN2, MAPT, APP, UBB, SYBU, RMDN1, MAP2, CASP6, RMDN3, DSTN, GSN

Gene list: Neuropil Threads
